# MP:0003161 absent lateral semicircular canal

Organism: Mus musculus
Source: Enrichr library MGI Mammalian Phenotype 2017
Set type: genes associated with a phenotype

Genes (12):
Chd7 Gbx2 Tbx1 Zeb1 Otx1 Six1 Eya1 Fign Gli3 Ntn1 Bmp4 Shh
